Organism: Homo sapiens
Source: Harmonizome dataset PFOCR Pathway Figure Associations 2023
Set type: pathway

Genes (7):
PDK1, AKT1, IRS1, PDK2, IST1, PTEN, AKT2

Gene list: PMC2815088__F4
The Hexosamine Signaling Pathway (Pathway Figure Optical Character Recognition, )
Study: PMC2815088
Link: https://pfocr.wikipathways.org/figures/PMC2815088__F4.html
